GO term: potassium ion import across plasma membrane
Species: Bos taurus
Database: Gene Ontology annotations
Description: The directed movement of potassium ions from outside of a cell, across the plasma membrane and into the cytosol.
Identifier: GO:1990573
Parent terms: is a potassium ion transmembrane transport; is a inorganic cation import across plasma membrane
Aspect: biological process
Evidence codes: IBA biological aspect of ancestor; IEA electronic annotation

Genes annotated directly: involved in, IBA (10):
- ATP4A (ATPase H+/K+ transporting subunit alpha)
- ATP1B2 (ATPase Na+/K+ transporting subunit beta 2)
- ATP1A1 (ATPase Na+/K+ transporting subunit alpha 1)
- KCNK9 (potassium two pore domain channel subfamily K member 9)
- KCNJ14 (potassium inwardly rectifying channel subfamily J member 14)
- KCNJ12 (potassium inwardly rectifying channel subfamily J member 12)
- ATP4B (ATPase H+/K+ transporting subunit beta)
- ATP12A (ATPase H+/K+ transporting non-gastric alpha2 subunit)
- KCNJ4 (potassium inwardly rectifying channel subfamily J member 4)
- KCNJ13 (potassium inwardly rectifying channel subfamily J member 13)

Genes annotated directly: involved in, IEA (6):
SLC12A7, KCNH2, HCN4, KCNQ1, HCN2, KCNJ1

Genes annotated directly: involved in, IBA; IEA (7):
ATP1A2, ATP1A3, ATP1B1, ATP1B3, KCNJ2, KCNJ3, KCNJ5
